# succinate-semialdehyde dehydrogenase [NAD(P)+] activity

Organism: Canis lupus familiaris
Source: Gene Ontology annotations
Aspect: molecular function
Evidence codes: IEA electronic annotation

Catalysis of the reaction: succinate semialdehyde + NAD(P)+ + H2O = succinate + NAD(P)H + H+.

Genes annotated directly (1):
- ALDH5A1 (aldehyde dehydrogenase 5 family member A1): enables, IEA

Identifier: GO:0009013
Parent terms: is a oxidoreductase activity, acting on the aldehyde or oxo group of donors, NAD or NADP as acceptor
Child terms with annotated genes: succinate-semialdehyde dehydrogenase (NAD+) activity (1)
